Organism: Homo sapiens
Source: Harmonizome dataset GO Biological Process Annotations 2025
Set type: biological process
Association: gene-biological process associations from curated gene annotations
Measurement: association by literature curation

Genes (7):
NAA60, APOA1, METAP1D, PDF, METAP1, METAP2, APOA2

Set: peptidyl-methionine modification
The modification of peptidyl-methionine. (Gene Ontology, GO_0018206)
Link: http://amigo.geneontology.org/amigo/term/GO:0018206
